Anaplasma phagocytophilum str. HZ: curated Gene Ontology annotations
Source: UniProt-GOA
Evidence codes: EXP inferred from experiment; IDA direct assay; IPI physical interaction; NAS non-traceable author statement; TAS traceable author statement

cell outer membrane (cellular component, GO:0009279)
- p44-C (Msp4/OMP-like domain-containing protein): located in, TAS PMID:16482227; located in, NAS PMID:16482227
- p44-7 (Msp4/OMP-like domain-containing protein): located in, TAS PMID:16482227
- msp5 (Major surface protein 5): located in, TAS PMID:16482227
- p44-32 (Msp4/OMP-like domain-containing protein): located in, TAS PMID:16482227
- p44-55 (Msp4/OMP-like domain-containing protein): located in, TAS PMID:16482227
- p44-16 (Msp4/OMP-like domain-containing protein): located in, TAS PMID:16482227
- p44-79 (Msp4/OMP-like domain-containing protein): located in, TAS PMID:16482227
- p44-15b (Msp4/OMP-like domain-containing protein): located in, TAS PMID:16482227
- APH_1359 (Msp4/OMP-like domain-containing protein): located in, TAS PMID:16482227
- p44-23 (Msp4/OMP-like domain-containing protein): located in, TAS PMID:16482227
- p44-14 (Msp4/OMP-like domain-containing protein): located in, TAS PMID:16482227
- p44-N (p44 outer membrane protein, N-terminal): located in, TAS PMID:16482227
- p44-11 (Msp4/OMP-like domain-containing protein): located in, TAS PMID:16482227
- APH_1017 (Msp4/OMP-like domain-containing protein): located in, TAS PMID:16482227
- p44-2 (Msp4/OMP-like domain-containing protein): located in, TAS PMID:16482227
- p44-19 (Msp4/OMP-like domain-containing protein): located in, TAS PMID:16482227
- p44-70 (Msp4/OMP-like domain-containing protein): located in, TAS PMID:16482227
- p44-8 (Msp4/OMP-like domain-containing protein): located in, TAS PMID:16482227
- p44-18ES (Msp4/OMP-like domain-containing protein): located in, TAS PMID:16482227
- p44-24 (Msp4/OMP-like domain-containing protein): located in, TAS PMID:16482227
- APH_1325 (Msp4/OMP-like domain-containing protein): located in, TAS PMID:16482227
- p44-12 (Msp4/OMP-like domain-containing protein): located in, TAS PMID:16482227
- p44-16b (Msp4/OMP-like domain-containing protein): located in, TAS PMID:16482227
- p44-87 (Msp4/OMP-like domain-containing protein): located in, TAS PMID:16482227
- p44-45 (Msp4/OMP-like domain-containing protein): located in, TAS PMID:16482227
- APH_0995 (AI-2E family transporter): located in, TAS PMID:16482227
- p44-71 (Msp4/OMP-like domain-containing protein): located in, TAS PMID:16482227
- p44-53 (Msp4/OMP-like domain-containing protein): located in, TAS PMID:16482227
- APH_1358 (Msp4/OMP-like domain-containing protein): located in, TAS PMID:16482227
- APH_1345 (BAX inhibitor (BI)-1/YccA family protein): located in, TAS PMID:16482227
- p44-2b (Msp4/OMP-like domain-containing protein): located in, TAS PMID:16482227
- p44-36 (Msp4/OMP-like domain-containing protein): located in, TAS PMID:16482227
- p44-72 (Msp4/OMP-like domain-containing protein): located in, TAS PMID:16482227

cell surface (cellular component, GO:0009986)
- omp-1X (Msp4/OMP-like domain-containing protein): located in, TAS PMID:14500485
- omp-1N (Msp4/OMP-like domain-containing protein): located in, TAS PMID:14500485

extracellular region (cellular component, GO:0005576)
- ampA (SUMOylated effector protein AmpA): located in, EXP PMID:25308709; located in, EXP PMID:20212090

host cell cytoplasmic vesicle membrane (cellular component, GO:0044162)
- ampA: located in, IDA PMID:20212090

host cell cytosol (cellular component, GO:0044164)
- ampA: located in, IDA PMID:25308709

host cell membrane (cellular component, GO:0033644)
- ampA: located in, EXP PMID:20212090

antigenic variation (biological process, GO:0020033)
- omp-1X: involved in, TAS PMID:14500485
- omp-1N: involved in, TAS PMID:14500485

protein secretion by the type IV secretion system (biological process, GO:0030255)
- virD4 (Type IV secretion system protein VirD4): involved in, TAS PMID:11895979
- virB10 (Type IV secretion system protein VirB10): involved in, TAS PMID:11895979
- virB3 (Type IV secretion system protein VirB3): involved in, TAS PMID:11895979

symbiont-mediated activation of host MAPK cascade (biological process, GO:0141071)
- APH_0233 (Uncharacterized protein): involved in, EXP PMID:20716207

symbiont-mediated perturbation of host vacuole organization (biological process, GO:0044075)
- ats-1 (Anaplasma Translocated Substrate 1 (Ats-1)): involved in, EXP PMID:23197835; involved in, EXP PMID:23388398

protein binding (molecular function, GO:0005515)
- APH_0248 (Uncharacterized protein): enables, IPI with UniProtKB:P07237 PMID:31992623
- ats-1: enables, IPI with UniProtKB:Q14457 PMID:23197835
